Organism: Homo sapiens
Source: Harmonizome dataset GeneRIF Biological Term Annotations
Set type: biological term
Association: gene-biological term associations from literature-supported statements describing functions of genes
Measurement: association by literature curation

Genes (7):
CASP1, CNOT8, IL1B, MEFV, NFKB1, NLRP3, PYCARD

Gene set: cryopyrin
